Highly expressed in Mesangioblast derived
Mus musculus, miEAA, Cellular miRNAome Highly expressed mature

microRNAs (14):
mmu-miR-10a-5p mmu-miR-125a-5p mmu-miR-125b-5p mmu-miR-127-3p mmu-miR-143-3p mmu-miR-199a-3p mmu-miR-21a-5p mmu-miR-22-3p mmu-miR-222-3p mmu-miR-26a-5p mmu-miR-27a-3p mmu-miR-29a-3p mmu-miR-92a-3p mmu-miR-99b-5p
